# CK156

Organism: Homo sapiens
Source: Probes & Drugs

Targets (5):
- STK17A (serine/threonine kinase 17a): inhibitor; biochemical pActivity 7.49; cellular pActivity 6.74
- CSNK2A1 (casein kinase 2 alpha 1): biochemical pActivity 6.02; cellular pActivity 4.47
- BMP2K (BMP2 inducible kinase): cellular pActivity 5.1
- GAK (cyclin G associated kinase): cellular pActivity 4.62
- STK17B (serine/threonine kinase 17b): cellular pActivity 5.08
